# B cell, Colon, Colon Cancer

Organism: Mus musculus
Source: CellMarker 2.0
Tissue: Colon
Condition: Colon Cancer

Marker genes (3):
- Cd19 (CD19 antigen): experiment (PMID 34417435)
- Cd79a (CD79A antigen (immunoglobulin-associated alpha)): experiment (PMID 34417435)
- Ptprc (protein tyrosine phosphatase receptor type C): experiment (PMID 34417435)

Cell Ontology: CL:0000236
Papers: BCL9 regulates CD226 and CD96 checkpoints in CD8 T cells to improve PD-1 response in cancer +. Signal transduction and targeted therapy 2021 (PMID 34417435)
